G protein-coupled purinergic nucleotide receptor signaling pathway
Dictyostelium discoideum, Gene Ontology annotations

A G protein-coupled receptor signaling pathway initiated by an extracellular purine nucleotide binding to its receptor, and ending with the regulation of a downstream cellular process.

Identifier: GO:0035589
Synonyms: G-protein coupled purinergic nucleotide receptor signaling pathway; G-protein coupled purinergic nucleotide receptor signalling pathway; P2Y receptor signaling pathway
Parent terms: is a purinergic nucleotide receptor signaling pathway
Aspect: biological process
Evidence codes: IEA electronic annotation

Genes annotated directly: involved in, IEA (8):
carA-1, carA-2, carB, carC, carD, crlA, crlB, crlC
